Organism: Danio rerio
Source: FishEnrichr library GO Biological Process GeneRIF Predicted zscore
Set type: genes predicted for the term from their co-expression with genes already linked to it

Genes (101):
matn1 notch3 nr2f2 fabp7a otpb col11a2 ascl1b tnnt3a cdon cfl1l sparc cav3 foxc1b cyp26c1 cd2ap fzd7a mmp14a rpl36 mmp2 jag1b isl2a spry4 tp63 egfl6 cemip2
col12a1b dbx1b otpa gli2b wnt16 smo itga8 col4a6 pmm2 hoxd4a pax9 gli2a col2a1b col1a1a jupa hapln1a dlx3b cav1 jdp2b meis1b sfrp2 plod1a serpinh1b col4a5 tnnt2c
fzd2 creb3l2 ntn1b tgfb3 twist3 inppl1a dld sox9a pcdh18b tmsb4x cdh2 naca neurog1 sp9 fabp1b.1 s1pr1 lum sox11a net1 shha col18a1a nr2f1a ajuba ackr3b yap1
smad1 boc dla col9a1b col12a1a wls slit3 inhbaa dlx5a cdkn1ca anxa3a rpl22 crabp2a cyp26b1 pitx3 rps19 her12 epha4a col1a1b atp2a1 fras1 col2a1a tfap2a mdka tbx2a
and1

Set: intestinal epithelial cell differentiation (GO:0060575)
